GO0060076 excitatory synapse
Mus musculus, miEAA, miRWalk GO mature

microRNAs (21):
mmu-miR-19b-3p, mmu-miR-26a-5p, mmu-miR-449a-5p, mmu-miR-451a, mmu-miR-758-3p, mmu-miR-7b-5p, mmu-miR-324-3p, mmu-miR-136-5p, mmu-miR-34b-5p, mmu-let-7b-5p, mmu-miR-223-3p, mmu-miR-17-5p, mmu-miR-30e-5p, mmu-miR-340-5p, mmu-miR-190a-5p, mmu-miR-24-3p, mmu-miR-181a-5p, mmu-miR-9-5p, mmu-miR-149-5p, mmu-miR-301b-3p, mmu-miR-15a-5p
